Disease: Cranioschisis
Species: Homo sapiens
Database: DisGeNET, curated associations
UMLS: C0265541
Class: Congenital Abnormality

Associated genes (10):
- ACTB (actin beta): score 0.30; CTD; 1 papers
- ACTG1 (actin gamma 1): score 0.30; CTD; 1 papers
- FGD1 (FYVE, RhoGEF and PH domain containing 1): score 0.30; CTD; 1 papers
- HOXA1 (homeobox A1): score 0.30; CTD; 1 papers
- HOXB1 (homeobox B1): score 0.30; CTD; 1 papers
- PAX3 (paired box 3): score 0.30; CTD; 1 papers
- PAX6 (paired box 6): score 0.30; CTD; 1 papers
- CRBN (cereblon): score 0.30; CTD; 1 papers
- L2HGDH (L-2-hydroxyglutarate dehydrogenase): score 0.30; CTD; 1 papers
- SPRED1 (sprouty related EVH1 domain containing 1): score 0.30; CTD; 1 papers
